Organism: Homo sapiens
Source: MSigDB 2026.2.Hs, GO molecular function

Members (5):
CYBB, NOX1, NOX3, NOX4, NOX5

Gene set: GOMF_SUPEROXIDE_GENERATING_NADPH_OXIDASE_ACTIVITY
superoxide-generating NADPH oxidase activity
Exact source: GO:0106292
